# chaperonin

Organism: Homo sapiens
Source: Harmonizome dataset GeneRIF Biological Term Annotations
Set type: biological term
Association: gene-biological term associations from literature-supported statements describing functions of genes
Measurement: association by literature curation

Genes (22):
- AGXT (alanine--glyoxylate aminotransferase)
- AR (androgen receptor)
- BAG3 (BAG cochaperone 3)
- BBS12 (Bardet-Biedl syndrome 12)
- CCT2 (chaperonin containing TCP1 subunit 2)
- CCT4 (chaperonin containing TCP1 subunit 4)
- CCT5 (chaperonin containing TCP1 subunit 5)
- DHFR (dihydrofolate reductase)
- EIF3A (eukaryotic translation initiation factor 3 subunit A)
- GAPDHS (glyceraldehyde-3-phosphate dehydrogenase, spermatogenic)
- GNB5 (G protein subunit beta 5)
- GSK3A (glycogen synthase kinase 3 alpha)
- GSK3B (glycogen synthase kinase 3 beta)
- HSPD1 (heat shock protein family D (Hsp60) member 1)
- HSPE1 (heat shock protein family E (Hsp10) member 1)
- PDCL (phosducin like)
- RGS7 (regulator of G protein signaling 7)
- RPS6KA1 (ribosomal protein S6 kinase A1)
- S100A8 (S100 calcium binding protein A8)
- TCP1 (t-complex 1)
- VHL (von Hippel-Lindau tumor suppressor)
- VRK2 (VRK serine/threonine kinase 2)
